Elevated alkaline phosphatase of bone origin
Homo sapiens, DisGeNET, all sources

UMLS: C1833667
Class: Finding

Score 0.1 to 0.3 (7):
- CYP27B1 (cytochrome P450 family 27 subfamily B member 1)
- DMP1 (dentin matrix acidic phosphoprotein 1)
- ENPP1 (ectonucleotide pyrophosphatase/phosphodiesterase 1)
- SLC34A1 (solute carrier family 34 member 1)
- VCP (valosin containing protein)
- VMA22 (vacuolar ATPase assembly factor VMA22)
- CYP2R1 (cytochrome P450 family 2 subfamily R member 1)
